Organism: Rattus norvegicus
Source: miRDB v6.0
Method: targets predicted by MirTarget, scored from 50 to 100; a score above 80 is most likely real

Predicted targets, score 80 to 90 (46):
Siral1 Lmbrd2 Ccn6 C18h5orf63 Noct Cpne8 Sgsm1 Kctd4 Ifrd1 Hnf1b Sft2d2 Osbpl8 Gls Pou6f2 Dbnl Peg12 Kiaa0232 Stk17b Exoc6 Spry2 Nap1l4 Crim1 Peli1 Raph1 Rreb1
Ppfibp2 Ube2d3 Ak2 Lats2 Gadd45a Abcb1a Sult2a1 Casp3 Ltbp4 Naa50 Dclk2 Kbtbd8 Dnajc27 Angptl3 Cdh11 Pcsk5 Atad2 Zfp91 Hsp90b1 Gnrhr Dazl

Predicted targets, score 90 to 100 (15):
- Cbx5 (chromobox 5)
- Cpeb1 (cytoplasmic polyadenylation element binding protein 1)
- Cse1l (chromosome segregation 1 like)
- Igfbp1 (insulin-like growth factor binding protein 1)
- Il7 (interleukin 7)
- Ino80 (INO80 complex ATPase subunit)
- Ipo7 (importin 7)
- Jmjd1c (jumonji domain containing 1C)
- Mmp13 (matrix metallopeptidase 13)
- Ptpra (protein tyrosine phosphatase, receptor type, A)
- Shprh (SNF2 histone linker PHD RING helicase)
- Slc41a1 (solute carrier family 41 member 1)
- Tshz3 (teashirt zinc finger homeobox 3)
- Usp25 (ubiquitin specific peptidase 25)
- Zfp746 (zinc finger protein 746)

Transcript models since retired from RefSeq, score 80 or more (1):
NM_022857

microRNA: rno-miR-101a-5p
